VN1R3 (Homo sapiens): relations recorded in MSigDB transcription factor motif sets

VN1R3 has its expression controlled by FOXM1; HMGA1; MYB; STAT6; TCF12.